GO term: carnitine O-palmitoyltransferase activity
Species: Xenopus tropicalis
Database: Gene Ontology annotations
Description: Catalysis of the reaction: palmitoyl-CoA + L-carnitine = CoA + L-palmitoylcarnitine.
Identifier: GO:0004095
Parent terms: is a carnitine O-acyltransferase activity; is a O-palmitoyltransferase activity
Aspect: molecular function
Evidence codes: IBA biological aspect of ancestor; IEA electronic annotation

Genes annotated directly (6):
- cpt1a (carnitine palmitoyltransferase 1A): enables, IEA
- cpt1al (carnitine palmitoyltransferase 1A (liver) like): enables, IEA
- cpt1b (carnitine palmitoyltransferase 1B): enables, IEA; IBA
- cpt2 (carnitine palmitoyltransferase 2): enables, IEA; IBA
- LOC100492865 (carnitine O-palmitoyltransferase 1, liver isoform): enables, IBA
- mhc1-uba6 (major histocompatibility complex, class 1, UB alpha chain, subfamily 6, member 1): enables, IBA
